Cell cycling cells, Brain
Homo sapiens, singleCellBase

Papers: Direct pericyte-to-neuron reprogramming via unfolding of a neural stem cell-like program | Single cell transcriptomics identifies stem cell-derived graft composition in a model of Parkinson's disease
Tissue: Brain

Markers, PMID 29915193 (1):
- MKI67 (marker of proliferation Ki-67)

Markers, PMID 32415072 (4):
- AURKB (aurora kinase B)
- CCNB2 (cyclin B2)
- PTTG1 (PTTG1 regulator of sister chromatid separation, securin)
- TOP2A (DNA topoisomerase II alpha)
